Organism: Danio rerio
Source: ZFIN single-gene phenotypes, by affected structure or process
Aspect: molecular function

Genes whose perturbation gives this phenotype (1):
- ryr1b (ryanodine receptor 1b (skeletal)): (decreased occurrence) ryr1b<mi340/mi340> ZDB-PUB-070711-8

Phenotype: ryanodine-sensitive calcium-release channel activity
Enables transmembrane transfer of calcium ions from an intracellular store to the cytosol on induction by increased calcium concentration and is sensitive to the plant alkaloid ryanodine.
Identifier: GO:0005219
Parent terms: is a calcium-induced calcium release activity
